# amelogenesis imperfecta hypomaturation type 2A5

Organism: Homo sapiens
Source: GenCC gene-disease validity submissions

Genes (1):
- SLC24A4 (solute carrier family 24 member 4): moderate (autosomal recessive, Ambry Genetics); strong (autosomal recessive, Labcorp Genetics (formerly Invitae)) PMID:23375655 PMID:24532815; strong (autosomal recessive, PanelApp Australia) PMID:23375655 PMID:24532815; strong (autosomal recessive, G2P) PMID:23375655

Identifier: MONDO:0014385
